positive regulation of cellular catabolic process
Homo sapiens, Harmonizome dataset GO Biological Process Annotations 2015

Any process that activates or increases the frequency, rate or extent of the chemical reactions and pathways resulting in the breakdown of substances, carried out by individual cells. (Gene Ontology, GO_0031331)

Link: http://amigo.geneontology.org/amigo/term/GO:0031331
Set type: biological process

Genes (256):
AADAC, ABCD2, ABHD5, ADAM8, ADAM9, ADRA1B, ADRA2A, AGO2, AKT1, AKT2, AMBRA1, ANAPC1, ANAPC10, ANAPC11, ANAPC2, ANAPC4, ANAPC5, ANAPC7, APOA1, APOA5, APOC2, APOE, ARNT, ATG4B, ATG7,
ATP5IF1, AURKA, AXIN1, BAD, BAX, BBS7, BECN1, BNIP3, BTG2, BTRC, CAV3, CCDC22, CCNB1, CDC16, CDC20, CDC23, CDC26, CDC27, CDK1, CDK5RAP3, CEBPA, CLU, CNOT1, CNOT7, CNOT8,
COP1, CPEB3, CPT1A, CSNK1D, CTSC, CUL1, CUL3, DAB2, DAB2IP, DCN, DDRGK1, DISC1, DLGAP5, DTHD1, DVL1, EGF, ELAPOR1, ENTPD5, ESPL1, FABP1, FBXL5, FBXO22, FBXO5, FBXW7, FOXO1,
FURIN, FZR1, GAPDHS, GBA1, GCK, GCLC, GPD1, GPLD1, GSK3B, GTPBP1, HERPUD1, HIF1A, HSPBP1, HTR2A, IFNG, IGF1, IL1B, IL33, INS, INSR, IRS1, IRS2, KCNE2, KEAP1, LARP1,
LRRK2, MDM2, MLXIPL, MTDH, NANOS1, NANOS2, NANOS3, NKD2, NRDC, NSMCE2, NUB1, OSBPL7, P2RX7, PABPC1, PACSIN3, PAFAH1B2, PARK7, PCNA, PCSK9, PHKG2, PIAS1, PIK3CB, PIM2, PINK1, PLEKHF1,
PLIN5, PLK1, PLK2, PLK3, PNPLA2, PNPT1, POLR2G, PPARA, PRICKLE1, PRKAA1, PRKAA2, PRKCD, PRKN, PSEN1, PSMA1, PSMA2, PSMA3, PSMA4, PSMA5, PSMA6, PSMA7, PSMA8, PSMB1, PSMB10, PSMB11,
PSMB2, PSMB3, PSMB4, PSMB5, PSMB6, PSMB7, PSMB8, PSMB9, PSMC1, PSMC2, PSMC3, PSMC4, PSMC5, PSMC6, PSMD1, PSMD10, PSMD11, PSMD12, PSMD13, PSMD14, PSMD2, PSMD3, PSMD4, PSMD5, PSMD6,
PSMD7, PSMD8, PSMD9, PSME1, PSME2, PSME3, PSME4, PSMF1, PTEN, PTK2, PTK2B, PTPN1, RAB12, RACK1, RALB, RAPGEF3, RB1, RCHY1, RNF139, RNF180, RPS27A, SCOC, SH3BP4, SH3D19, SIRT1,
SIRT2, SKP1, SMAD7, SMC5, SMURF1, SNCA, SNX33, SNX9, SOCS4, SOCS5, SQSTM1, STUB1, SUMO1, SUMO2, SUMO3, SUPT5H, SUPV3L1, SVIP, TAF1, TBC1D5, TFEB, TMEM59, TNF, TNFAIP3, TNFRSF1B,
TNRC6B, TNRC6C, TOB1, TP53INP1, TP53INP2, TRIB1, TRIB2, TRIB3, TRIM13, TRIM67, TWIST1, UBA52, UBB, UBC, UBE2C, UBE2D1, UBE2E1, UBE2V2, ULK1, UQCC2, USP5, UVRAG, VCP, WAC, WDFY3,
XBP1, ZC3H12A, ZC3HAV1, ZFAND2A, ZFP36, ZFP36L2
